Organism: Homo sapiens
Source: Harmonizome dataset COMPARTMENTS Experimental Protein Localization Evidence Scores 2025
Set type: cellular component
Association: protein-cellular component associations by integrating evidence from experimental studies
Measurement: association by data aggregation

Genes (1000):
NES, DTNBP1, PCNT, SEPTIN9, CDK5RAP2, MCOLN2, CNN3, KRT8, SHMT2, PGM1, PCM1, IL17RC, CD74, CCDC57, FBXL19, ANAPC4, FTH1, KRT13, NAP1L1, PAFAH1B3, PGM2, SLC10A3, KIAA1671, RPL22L1, SRPX2,
NCSTN, ZDHHC18, PTPRE, IFT20, VIM, DEPDC4, PNPLA1, WDR93, CCDC40, NUTF2, USP47, TRIM32, SEPTIN12, RASEF, TERB2, SMU1, CANT1, CDC42EP4, CLYBL, TTI2, FHL2, TIPARP, ANKMY2, FABP2, SKA1,
COL11A1, TSPAN33, USP33, ZNF347, BRINP1, NME8, CSGALNACT1, EFNB1, ADGRB2, PDLIM7, LIMA1, LUZP1, MAP4, LAD1, ZNF766, SP8, SLC60A2, CALD1, MAP7D3, MKKS, HAS3, FLNA, SIRAL1, ACTN1, TACC3,
KARS1, ACTN4, KIFAP3, WDR37, PSMD12, RHBDD3, INPP4B, CLK4, SLC24A1, LANCL1, KIF20B, ZNF189, NUDT6, KRT24, ELAC1, ARMCX5-GPRASP2, TEKT2, SEPTIN7, SEPTIN2, ADAMTS20, NECTIN3, PLEC, CEP170, TMEM131, DCXR,
FAIM2, RPL6, RABIF, PCYT2, SYNJ2, USP44, CEP350, CDK16, ZNF76, NMT1, KIFC1, ARL11, ZC4H2, RAB3IP, TBC1D31, GYS1, RENBP, RAB11FIP5, LMTK2, KIAA0753, CDC45, WAPL, MAPRE1, RAB22A, ZNF654,
PGAP2, MAPDA, PAN3, TNFRSF12A, CCDC59, LMO7, RAB11A, IRAK4, AGA, VPS28, ACTN2, PLCD1, CEMIP, KCNK6, GTF2F2, FBXO30, AXL, ACVR2B, LAMP2, PIAS1, RNF141, KCTD4, MAP2K5, DNAJA1, MYSM1,
LDLRAP1, RWDD4, KRT23, GGNBP2, WDR35, DPY19L3, TMEM116, ASRGL1, SPRY2, AK5, LTO1, CELF2, GIGYF1, ERCC5, SYNE2, INPP1, SLC16A3, ITFG1, NHERF1, NPRL2, DZIP1L, MORC3, FBLN1, TEKT5, PRKAR2A,
CTDP1, EML4, IDO1, MYH10, ZFP69, HNRNPU, SCNN1D, TRAPPC8, TWSG1, OTUD7B, PPP1R12B, MAP4K3, CENPE, UBE2Q1, NUDCD2, CNFN, ANKRD10, ANKRD24, JAZF1, GKN1, CEP20, NAE1, ADD1, CUEDC1, RABL6,
COL21A1, TMEM186, SMG7, SUSD6, ZNF557, FNDC7, ZNF12, TIMM17B, MARVELD3, DIAPH3, POLR1F, N4BP3, WDR11, ZYG11B, TMEM138, PLAT, ESAM, MPZL1, TMEM45A, UAP1L1, TMEM200C, FGD4, TMEM17, PARS2, CYP4F2,
ANO7, PSMB5, KLK10, COL1A1, INTS6L, ID2, PLA2G6, ZFP90, NPFFR2, AMOTL2, SLC44A2, DSTYK, MEGF6, HID1, NUP35, TRIM52, TMC3, MAPK1, POLR3F, TMEM115, APOA4, STUB1, PRKAR2B, RBM39, AVEN,
ZFC3H1, EYA3, ATF4, ZC3H11A, VHL, PSMD10, ENKD1, DGLUCY, CFAP410, TMEM25, FRMD5, FKBP11, CDC42EP2, EXD2, IGBP1, IGSF10, CRADD, RBM23, TOM1L2, ZNF846, OBSL1, MRPL18, WWC2, KIF3C, MAP3K10,
CEP250, SPIRE2, ALPK1, CNTROB, TTBK2, NEK8, TBCA, KIF26B, STK32B, AMIGO3, EMC1, LARP6, TTLL9, CLEC11A, SLC25A48, MBLAC2, MED20, EIF2B4, PCLO, TM6SF1, SCN4A, HOXC8, GTF2E1, NEDD4, TRNAU1AP,
BZW2, CNNM4, DENND10, HMMR, CD99L2, ID3, MCM7, KANSL2, PPDPF, IQCB1, PXDN, TATDN3, TOR1AIP1, ZBTB18, YJU2, HAUS6, CCT8, PTPN18, ZNF132, DNAJB9, ZNF619, KNSTRN, WASF1, DOLPP1, NDRG1,
ICE1, CEP164, CEP131, TSPYL6, TSPAN12, CISH, TMEFF2, PTAR1, ANKAR, NCAPG, RBM33, DENND5B, COLEC11, WBP1L, F11R, TMT1B, LYST, OLA1, POLR2C, CADPS2, SFR1, SRRM3, DYNC1LI1, EDRF1, BICDL2,
SQLE, PELI3, PKN2, USP5, ZNF148, GFM1, P2RX4, RMDN1, MUC16, ENTPD1, LHFPL2, TCTN3, ADAM23, TTC39A, TMTC3, CETN3, VPS45, DUSP6, TUBGCP2, DDC, BLTP1, GPR132, RAB23, GINS4, ATP6V1H,
STXBP4, BLOC1S6, CRTAP, PHACTR4, DLGAP5, PSMB4, IFT56, ZNF415, CHPF, CEP128, FSD1L, IP6K2, ZNF81, OAZ1, DVL3, PAWR, ZNF701, KRT2, CLK3, BCAS4, PDGFA, ERCC6L, NFE2, SPAG1, HARBI1,
INTS6, CEP57, DBN1, CAMSAP2, WWC3, LONRF1, TRIM46, LATS2, SUSD1, FAM184A, ESRRA, AKT1, CROCC, DHDH, WDR89, JTB, MPRIP, IFT22, RAB15, CLIP1, LZTS1, CCDC121, PP2D1, NUCB1, PRKRIP1,
MYO18B, TRPC7, GRAMD1B, EIPR1, ACADS, USF3, FAM216A, BEND2, DHX34, UXT, CTPS1, N4BP2, CLNS1A, KIF5B, MYH9, PSMB1, FBXO22, SLC1A4, FAAP100, ERAL1, ZNF341, ZRANB3, KDF1, FANCL, SZT2,
VPS37A, KIRREL1, ARL3, TMEM132C, CFAP119, UBL4A, OTUD3, IFRD2, PHGDH, PPP2R1B, TRIM29, MYCBP, NCAN, NCOA5, C1RL, PLEKHH1, CAMK2N2, MRRF, SMAD4, CHD3, ARHGAP33, SPICE1, ZNF573, DNAL4, CGAS,
RAB11FIP3, MBNL1, DYNC1I2, HELZ, ARHGAP29, LRRC34, PRSS12, SCYL3, BCO2, RFLNB, XRCC4, SYTL4, ORC4, KCTD9, PKNOX1, IFT43, SLC29A4, KXD1, RORA, PSMA3, ZMYM1, MARCHF7, SEPTIN10, ZC3H8, TOX4,
GKAP1, ACVR1C, MRM3, ZCCHC17, SYNPO, CHID1, SMYD2, PIK3R3, TRIM71, RPP25, KIF2B, DHX57, ZNF322, GPX8, TMOD3, RETREG2, H1-0, SHLD2, RMND5A, FNIP2, TET2, TMTC2, ERP29, CYP20A1, GPATCH11,
KIF18A, CFAP54, RAPGEFL1, INA, KATNA1, UBE2K, NAA60, EIF4A2, CNOT10, CRACDL, DDHD2, SMTN, TAF1A, TRAPPC14, FLII, LAS1L, KIF2C, PROCA1, TCHP, PGM3, YOD1, ZBED1, PALLD, RESF1, ALKBH8,
PSMA1, STRN3, RNF25, CWC27, CRYBG2, NSFL1C, SPAG7, TAF5, CENPQ, MYO5B, ADNP, TDRKH, ZNF488, EXOSC9, CRYBG1, MCRS1, CENPB, LRIF1, CLDND1, MTMR3, BSDC1, ADPGK, ZNF112, CHMP5, CCP110,
CDC42EP1, SERPINB6, EXD3, FBF1, SIPA1L1, RAPGEF2, IFT46, RIMKLB, TRIM2, CEP120, LSM6, CDIP1, KLC3, B4GALNT4, TNKS2, DOCK9, ARL6, DCTN4, IGF2, NFATC4, BCO1, RIC8B, ODF2, CKAP2, HOOK3,
WDR47, TPGS1, DAPK1, UBL3, NLRC5, ASAP1, KIAA1549, LRRC45, MRPS23, LYSMD4, CTNS, GMDS, PCIF1, PAFAH1B1, AGPAT2, DDX59, KLHL21, POFUT1, GIT2, PRG2, ST8SIA2, FAM161B, EMC6, EXOC1, CENPU,
ATG4A, TAX1BP3, TTC4, PSTK, NUDT17, LGI2, CEP97, TUB, TACC1, BRMS1L, RAPSN, TMEM63C, CYLD, FBXO9, PIBF1, OFD1, FRMD1, PACS1, KRT20, CEP290, PRICKLE3, CCDC117, NDRG2, AUNIP, ZNF280D,
SNX21, UQCC1, MYH15, CCDC125, GSN, MTMR11, FAM131C, TMEM170B, LAMA4, ATG5, TRIM38, UNC5CL, SEC62, TUBGCP4, HPS4, SPTAN1, CEP162, ETFRF1, OBI1, HEMK2, ZBTB8A, AKAP9, TRUB1, GNL3, F13A1,
RSRC2, FLNB, MED12, PTPN11, FAM204A, PGLS, SP4, WDR83, MRPS10, PLK4, KNTC1, PPAN-P2RY11, STN1, CCDC25, HMGB3, TCERG1, HSCB, NEDD1, DGCR8, SLC13A4, IPO4, MTRR, SVIL, PSMD9, ZNF397,
ZFAND6, SCAF1, KATNB1, SLC46A3, NTRK3, SERGEF, SMARCA2, CAPRIN2, PRKCI, YWHAG, MAPK3, SMAD7, XIRP1, FAM91A1, ENOX2, GANC, LRRFIP2, RPUSD2, NIN, DYNC2I1, FRYL, ZNF274, ZFPM1, ZNF296, TAF1D,
ROBO2, DYNC1H1, DLK1, CDKL2, TARS1, SLC16A1, LRCH1, DIS3L, MTMR4, ANKRD45, APEX1, HOXA13, GLIPR2, ZNF519, COL9A3, DCTN2, CHMP1A, SLAIN2, ZSCAN12, PRAMEF12, S100A14, ACSF2, APOB, FAAH2, CMTM6,
DDX10, SYTL5, AMDHD1, ADAM22, RIOK3, PDE8B, MDN1, TRAF3, EMC3, DHX35, CIART, YIF1A, PFDN5, SHCBP1, CDC42, VSTM2L, PCDHB4, COBL, NPM3, NYAP2, NFE2L2, MTCL3, ERBB3, ZDHHC12, ISM2,
ZNF174, ZNF175, RNASEH1, TFPI, TAGLN2, CYB5B, GTSF1, COPA, PNPLA7, TSEN2, DENND2B, QTRT2, CARNMT1, SIGLEC10, BORCS6, LRRC7, ALMS1, RAPH1, IFT81, AKAP7, RAI14, MMP15, SAXO6, CNKSR1, PHC3,
TYSND1, AXIN2, THAP6, DPF2, BUD31, GPATCH2, ALKBH2, ACACA, FCHSD2, POLR3H, PSMD1, DYNC1LI2, AURKA, TAS2R42, STAG2, EYA4, DZIP1, HAUS7, CCDC69, ATP11B, NT5C3B, APOL6, PDLIM5, SSH3, SORBS1,
KANSL1, LRRC14, TFAP2A, NIBAN2, CHST15, ZNF83, NFATC2, TECPR2, PRSS8, UBR4, INPP5F, KIF19, NEFH, ZNF768, SBF2, RTN4R, TIMELESS, CNN2, CEP152, BCAR3, ATP6AP1, CDC7, TOM1, XKR4, DOK6,
USPL1, VANGL1, CWC25, MEAF6, CASP8, PODXL, DFFA, ZNF185, ARHGAP40, N4BP1, SNAP91, NUP107, SPRYD3, NOTCH3, TAPT1, ARL13B, MAPKAPK2, SLC31A2, APBB3, CEP192, TCTN1, TCEA2, CPE, ZFP62, SMNDC1,
NDOR1, EXOSC4, CSPP1, ARL6IP6, SCLT1, PRC1, EYA2, DHRS1, DHRSX, ZNF268, DNAJA2, ZFAND1, EIF1AD, ENGASE, RPL32, TNFAIP3, ARHGAP39, PDLIM4, NUAK1, ZCCHC3, NELL2, RELL1, ZNF14, PLEKHA4, MYOG,
C2CD5, CNTRL, FRMD4B, HEY1, ZNF366, HAVCR2, KLHL35, PSMB3, SHANK1, MAF1, PACRGL, MCM3, MPHOSPH9, RAB6A, KLK6, TBC1D9B, CPA4, TARS2, AFAP1, ANKRD23, CARD16, TXLNA, SEPTIN3, BBOF1, ELL2,
HSPA4L, OCRL, GP1BA, GNB5, SHD, CARD10, PDE12, ZNF74, DRC9, GSDMC, TSPYL2, RFNG, MIEN1, SAP30BP, NDUFAF6, ZNF263, ENSA, ZSCAN22, MARCKSL1, SNAP29, RPP30, MICALL2, CATSPERQ, TTC21A, ARAP2,
CRY1, CGNL1, TGIF2, MYO5A, AATF, TOPBP1, CSK, CCDC15, SLC38A6, TRPC4AP, CRTAC1, DDX60, ONECUT2, KIAA0825, PIK3R4, FAM117B, ZC2HC1A, KLHL23, VLDLR, QRSL1, HIPK1, ZNF44, ALS2, ELMO1, PRMT9,
ADCK2, PKDCC, SDHAF3, DNAJC5, XRN1, C2CD3, DNAL1, SH3BP2, PRAG1, PLPPR5, POLR3E, STX8, BFSP1, SH3RF3, IGFN1, SIRAL2, TGFB3, TNNI3, KEAP1, RGMA, FMO3, PARVA, SSBP4, POU6F1, MAD1L1

Gene list: Cytoskeleton
Any of the various filamentous elements that form the internal framework of cells, and typically remain after treatment of the cells with mild detergent to remove membrane constituents and soluble components of the cytoplasm. The term embraces intermediate filaments, microfilaments, microtubules, the microtrabecular lattice, and other structures characterized by a polymeric filamentous nature and long-range order within the cell. The various elements of the cytoskeleton not only serve in the maintenance of cellular shape but also have roles in other cellular functions, including cellular movement, cell division, endocytosis, and movement of organelles. (Gene Ontology, GO_0005856)
Link: http://purl.obolibrary.org/obo/GO_0005856
